Organism: Drosophila melanogaster
Source: Gene Ontology annotations
Aspect: cellular component
Evidence codes: IBA biological aspect of ancestor; ISS sequence or structural similarity

Genes annotated directly (5):
- CG34194 (uncharacterized protein): part of, ISS
- CG34293 (uncharacterized protein): part of, ISS
- lace (lace): part of, IBA; ISS PMID:10490662
- ORMDL (Orosomucoid 1-like): part of, IBA
- Spt-I: part of, ISS

GO term: serine palmitoyltransferase complex
A protein complex that catalyses the condensation of L-serine with palmitoyl-CoA to form 3-ketosphinganine, the sphingoid base which is the starting point for all sphingolipids. In bacteria the enzyme is a cytoplasmic homodimer, whereas in eukaryotes the enzyme is a multiprotein complex localised to the endoplasmic reticulum. The eukaryotic complex consists of catalytic components (SPTLC1, SPTLC2 and SPTLC3 in humans; LCB1 and LCB2 in S. cerevisiae) and regulatory components, which include activators (SPTSSA/SPTSSB in humans, TSC3 in S. cerevisiae) and negative regulators (ORMDL1/ORMDL2/ORMDL3 in humans, ORM1/2 in S. cerevisiae ).
Identifier: GO:0017059
Parent terms: is a palmitoyltransferase complex
